Organism: Homo sapiens
Source: Enrichr library BioPlex 2017
Set type: proteins that physically interact with the named protein or belong to its complex
Resource: http://bioplex.hms.harvard.edu/

Genes (24):
GCNT3 SIRT6 MANSC1 HTR2C KCTD17 KLHL22 LOXL2 LAMP2 F9 POMK AARSD1 SURF2 CPA2 DYNC2I2 VPS4B FAF2 PACC1 CTBP1 WDR37 WDR4 AP1G2 APBB3 CDK13 SERPINB13

Gene list: RBM14-RBM4
